Cell type: Multipotent progenitor cell, Blood
Species: Mus musculus
Database: CellMarker 2.0
Cell Ontology: CL:0000837
Papers: A road map from single-cell transcriptome to patient classification for the immune response to trauma. JCI insight 2020 (PMID 33320841)
Tissue: Blood
Condition: normal

Marker genes (2):
- Cd34 (CD34 antigen): experiment (PMID 33320841)
- Kit (Kit proto-oncogene receptor tyrosine kinase): experiment (PMID 33320841)
